microRNA set: mir-133
Species: Sus scrofa
Database: miEAA, miRBase Family precursor

microRNAs (3):
- ssc-mir-133a-1
- ssc-mir-133a-2
- ssc-mir-133b
